Organism: Rattus norvegicus
Source: miEAA, miRWalk Pathways mature

microRNAs (3):
rno-miR-150-5p, rno-miR-342-3p, rno-miR-290

microRNA set: P00027 Heterotrimeric G protein signaling pathway Gq alpha and Go alpha mediated pathway
